CILP2
Homo sapiens, miEAA, miRTarBase mature

microRNAs (15):
hsa-miR-1292-5p, hsa-miR-181b-2-3p, hsa-miR-181b-3p, hsa-miR-3127-3p, hsa-miR-3667-3p, hsa-miR-4420, hsa-miR-4471, hsa-miR-4691-5p, hsa-miR-5193, hsa-miR-653-3p, hsa-miR-660-3p, hsa-miR-6749-3p, hsa-miR-6756-3p, hsa-miR-6792-3p, hsa-miR-8059
